Set: tacc3
Organism: Homo sapiens
Source: Harmonizome dataset GeneRIF Biological Term Annotations
Set type: biological term
Association: gene-biological term associations from literature-supported statements describing functions of genes
Measurement: association by literature curation
transforming, acidic coiled-coil containing protein 3. This gene encodes a member of the transforming acidic colied-coil protein family. The encoded protein is a motor spindle protein that may play a role in stabilization of the mitotic spindle. This protein may also play a role in growth a differentiation of certain cancer cells. [provided by RefSeq, Nov 2011] (NCBI Entrez Gene Database, 10460)

Genes (12):
AURKA, CDH1, CKAP5, CLTC, EGF, FGFR1, FGFR3, ILK, LETM1, TACC1, TACC3, TSC2
